Set: CD164
Species: Homo sapiens
Database: Harmonizome dataset Pathway Commons Protein-Protein Interactions
Description: CD164 molecule, sialomucin. Sialomucins are a heterogeneous group of secreted or membrane-associated mucins that appear to play 2 key but opposing roles in vivo: first as cytoprotective or antiadhesive agents, and second as adhesion receptors. CD164 is a type I integral transmembrane sialomucin that functions as an adhesion receptor (Watt et al., 1998 [PubMed 9680353]; Forde et al., 2007 [PubMed 17077324]).[supplied by OMIM, Aug 2008] (NCBI Entrez Gene Database, 8763)
Link: http://www.ncbi.nlm.nih.gov/gene/8763
Set type: interacting protein
Association: protein-protein associations from low-throughput or high-throughput protein-protein interaction data
Measurement: association by data aggregation

Genes (10):
ANKRD28 CXCR4 E2F1 ELAVL1 GRB2 MAX MYC MYO5B RAB11A TAF1
